Organism: Homo sapiens
Source: TransmiR v3, ChIP-seq

Level 1: binding at a predicted promoter (36):
hsa-mir-4309, hsa-mir-12136, hsa-mir-655, hsa-mir-8082, hsa-mir-3064, hsa-mir-8089, hsa-mir-4696, hsa-mir-4726, hsa-mir-629, hsa-mir-539, hsa-mir-4437, hsa-mir-5004, hsa-mir-1185-2, hsa-mir-93, hsa-mir-1243, hsa-mir-1185-1, hsa-mir-6883, hsa-mir-106b, hsa-mir-6529, hsa-mir-5188, hsa-mir-4477a, hsa-mir-5093, hsa-mir-889, hsa-mir-3132, hsa-mir-381,
hsa-mir-544a, hsa-mir-6744, hsa-mir-25, hsa-mir-5047, hsa-mir-1227, hsa-mir-487b, hsa-mir-548v, hsa-mir-1255b-2, hsa-mir-4728, hsa-mir-4734, hsa-mir-6789

Level 2: binding at a promoter supported by high-throughput data (16):
hsa-mir-454, hsa-mir-6832, hsa-mir-548aw, hsa-mir-548d-1, hsa-mir-4438, hsa-mir-6728, hsa-mir-6866, hsa-mir-4263, hsa-mir-3128, hsa-mir-6759, hsa-mir-301a, hsa-mir-6804, hsa-mir-6802, hsa-mir-3652, hsa-mir-4517, hsa-mir-6803

Transcription factor: TBX3 (T-box transcription factor 3)
